Organism: Homo sapiens
Source: RegNetwork

Targets (15):
ATN1 CCSER2 CEP126 DAXX EZH2 HBA1 HBA2 HDAC1 HDAC4 LUC7L2 NEK1 PTN PTPN4 RAD51 SVIL

Regulator: ATRX (ATRX chromatin remodeler)
